# SMC3 CH12.LX mm9

Organism: Mus musculus
Source: Enrichr library ENCODE TF ChIP-seq 2015
Set type: target genes near binding peaks of a transcription factor in ChIP experiments
Resource: http://genome.ucsc.edu/ENCODE/downloads.html

Genes (1999):
0610040F04Rik 1110038B12Rik 1110059E24Rik 1600014C10Rik 1700007L15Rik 1700010I14Rik 1700016L04Rik 1700020M21Rik 1700025N23Rik 1700028E10Rik 1700028I16Rik 1700028K03Rik 1700034H15Rik 1700051A21Rik 1700056E22Rik 1700069L16Rik 1700084E18Rik 1810014B01Rik 1810062G17Rik 2010204K13Rik 2210417A02Rik 2300009A05Rik 2310001K24Rik 2310010J17Rik 2310016D03Rik
2310033P09Rik 2310069B03Rik 2410004B18Rik 2410124H12Rik 2610005L07Rik 2810001G20Rik 2900005J15Rik 2900060B14Rik 3300005D01Rik 4632415L05Rik 4732491K20Rik 4833412C05Rik 4921531C22Rik 4930432J09Rik 4930465K10Rik 4930473A02Rik 4930483J18Rik 4930556M19Rik 4930583K01Rik 4930594C11Rik 4931440J10Rik 4933406I18Rik 4933412E12Rik 4933433G15Rik 4933436E23Rik
5430405H02Rik 5730405O15Rik 5730416F02Rik 5730420D15Rik 5830428M24Rik 6820431F20Rik 9030404E10Rik 9530082P21Rik A230108P19Rik A430005L14Rik A430035B10Rik A630001G21Rik A630019I02Rik A630072M18Rik A930005H10Rik AA387883 AA414768 AA987161 Aaas Aamdc Aamp Aars2 Abca1 Abca2 Abcb4
Abcb7 Abcc1 Abcc4 Abcd3 Abhd11os Abhd12 Abhd14b Abhd16a Abhd18 Abhd6 Abi1 Abi2 Ablim3 Abtb1 Abtb3 Acads Acot9 Acsf3 Acsl6 Acss2 Adam19 Adam9 Adamts17 Adamts7 Adamtsl5
Adat2 Adck2 Adck5 Adora2b Adprh Adprhl1 Adprs Adra1b Adss1 Afap1l2 Aff3 Agfg1 Ago3 Agpat4 Agps Ahdc1 AI480653 AI506816 Aif1l Aip Aire Ajm1 Ak3 Akr1b1 Aldh7a1
Alg5 Alkbh2 Alkbh7 Alpl Amdhd1 Amer3 Amigo2 Amigo3 Amz2 Anapc2 Anapc5 Ankle1 Ankrd13d Ankrd33b Ankrd35 Ankrd37 Ankrd39 Ankrd44 Ankrd46 Ankrd52 Ankrd6 Ankrd68 Anp32a Antxr1 Antxr2
Anxa11 Anxa5 Aox3 Ap1s2 Ap4b1 Ap4e1 Ap5s1 Apeh Apoo Appl1 Arap1 Arfgef2 Por Arhgap19 Arhgap10 Arhgap24 Arhgap26 Arhgap39 Arhgap45 Arhgef39 Arid1b Arl15 Arl4c Arl4d Arl5a
Arl5c Arl8b Armc5 Armcx5 Arpc3 Dok1 Arvcf Asb3 Asb6 Asf1a Asnsd1 Astl Atad2b Atat1 Atf1 Atg16l1 Atl1 Atl2 Atmin Atosa Atp11b Atp5f1e Atp5mc2 Atp5me Atp8b3
Atp8b5 Atpaf1 Atxn1l Atxn3 Auh Avl9 AW495222 Axin1 Axin2 Azi2 B230217C12Rik B230319C09Rik B330016D10Rik B3galnt1 B3galt4 B3galt6 B3glct B4galnt1 B9d1 Bacc1 Bace2 Bach1 Bag1 Bag5 Baiap2
Bak1 Bambi Bambi-ps1 Bank1 Baz2a Bbs10 BC004004 BC005537 BC026585 BC030867 BC031181 BC051628 BC065397 Bcap31 Bcl2l11 Bcl2l13 Bcl7c Bclaf3 Bcor Bdh2 Becn1 Bend6 Bicdl2 Bid Birc3
Blk Blmh Bms1 Bnip1 Bola3 Brd2 Brd8dc Brpf3 Btbd1 Btbd6 Btg1 Btg2 C030006K11Rik C1qbp C1ql3 C1qtnf12 C1ra C1rb C1rl C1s1 C1s2 C2cd2 C330022C24Rik Ca13 Cab39
Cab39l Cacfd1 Cacnb2 Cacng7 Cage1 Calhm5 Calm1 Calm2 Caly Camta2 Capn1 Capn2 Card11 Carhsp1 Carinh Carm1 Casc3 Casp9 Catip Catsper2 Catsper4 Cavin2 Cbfa2t3 Cbl Cbx4
Cbx6 Cbx8 Ccbe1 Ccdc110 Ccdc117 Ccdc121 Ccdc124 Ccdc126 Ccdc142 Ccdc17 Ccdc177 Ccdc182 Ccdc30 Ccdc50 Ccdc66 Ccdc88a Ccl1 Ccnd1 Ccnj Ccr1 Cd164 Cd2ap Cd47 Cd5 Cd55
Cd72 Cd86 Cd9 Cd99l2 Cdc14a Cdc42ep4 Cdc42se2 Cdca8 Cdip1 Cdk14 Cdk17 Cdk5r1 Cdk5rap3 Cdkn1a Cdkn1b Ceacam1 Cebpb Cebpd Celf5 Cemip Cemip2 Cenpi Cenps Cep120 Cep72
Cerk Cers2 Cers3 Cfap184 Cfap276 Cfap299 Cfap43 Cfap46 Cgref1 Chaf1b Chd1l Chd9 Chit1 Chka Chmp1a Chmp1b2 Chrnb4 Chst11 Chst12 Chst14 Chst15 Ciao3 Cib1 Cic Cideb
Cimip5 Cisd3 Cited2 Ciz1 Ckap2l Clcn5 Cldn1 Cldn4 Clec2d Clec2h Clip2 Cln3 Cln5 Clu Clybl CML3 Cmtm3 Cmtm6 Cmtm7 Cmtm8 Cnep1r1 Cnih1 Cnnm4 Ccr4 Cntnap1
Coa5 Coa8 Coasy Cobll1 Coil Col27a1 Col6a2 Colgalt1 Commd2 Comtd1 Copg1 Coprs Coq3 Coro2b Cox10 Cox14 Cox15 Cox7a2l Coxfa4l3 Cplx2 Cpne2 Cpne4 Cpox Cpq Cpsf1
Cpt2 Crbn Crebbp Crebrf Crls1 Crocc Crot Crtc3 Csf1 Csgalnact1 Csnk1e Csnk2a2 Csrnp2 Cst3 Cstad Ctbs Ctcf Ctnnal1 Ctsa Ctsc Ctu2 Cuedc1 Cul5 Cutc Cux1
Cxcr5 Cxxc1 Cxxc5 Cyb561d1 CYHR1 Ahrr Cyp2a5 Cyp51 Cyren Cyrib D17H6S53E D330050G23Rik D5Ertd579e D5Ertd605e D630045J12Rik D930048N14Rik Daam1 Dapk2 Dapk3 Dbil5 Dbt Dcaf17 Dclre1b Dcxr Ddb1
Ddhd1 Ddi2 Ddit4l Ddt Ddx20 Ddx24 Ddx3x Ddx41 Ddx47 Ddx51 Ddx55 Def6 Def8 Cr2 Defb28 Defb3 Defb36 Dennd10 Dennd1c Dennd2d Dennd6b Derl3 Dgcr6 Dgkh Dgki
Dgkz Dhrs13 Dhrs4 Dhx16 Dhx34 Dhx8 Diablo Diaph1 Dio1 Dll1 Dlst Dnajb14 Dnajb9 Dnajc19 Dnajc22 Dnajc28 Dnajc5 Dnlz Dnm1 Dnmbp Dock8 Dock9 Dok3 Dop1a Dph1
Dph5 Dpp8 Dpp9 Dpy19l1 Dpy19l4 Dpysl3 Dpysl5 Drc11 Drd1 Dtd1 Dtwd2 Dusp1 Dusp22 Dusp23 Dusp4 Dusp5 Dusp7 Dvl1 Dvl3 Dync1li2 Dynlt1b Dyrk2 Dysf E130018N17Rik E130308A19Rik
E2f6 E330013P04Rik Ebf4 Ebi3 Ecd Echdc2 Ect2l Edar Edaradd Eef1a1 Eef1akmt2 Eef1g Eef2k Eeig2 Efhd2 Ehd2 Ehd3 Eid2b Eif1ad Eif2d Eif3g Elac1 Elmo3 Elob Elovl1
Elovl5 Elovl7 Emsy Enc1 Endov Eno2 Entpd6 Entr1 Eogt Ep300 Ep400 Epb41l4a Epb41l4aos Epha1 Epha4 Ephb1 Epn2 Eps15 Eps8 Erap1 Erbin Ercc4 Ercc6l2 Erfe Erich2
Erlin2 Ermp1 Esr1 Ess2 Esyt2 Ets1 Ets2 Etv3 Exoc6 Exog Exosc6 Exosc8 Extl3 Ezr F2r F3 F8a Fa2h Faap100 Fads1 Fads6 Faf2 Fam107b Fam117b Fam133b
Fam149b Fam151b Fam171a1 Fam171b Fam174a Fam199x Fam219b Fam220a Fam228b Fam241b Fam3a Fam43a Fam98b Fam98c Fance Farp1 Fas Fbxo22 Fbxo3 Fbxo34 Fbxo42 Fbxo7 Fbxw7 Fcho2 Fdxacb1
Fgd2 Fgd6 Fgf7 Fgl2 Fhdc1 Fitm2 Fkbp4 Flii Flt3l Flvcr1 Fmnl1 Fndc10 Fndc3a Fnta Fntb Foxa3 Foxn2 Foxo1 Fra10ac1 Frg1 Frmd6 Frs3 Fuca1 Fyttd1 Fzd5
G630025P09Rik Gaa Gabbr1 Gabrd Galnt2 Galnt4 Gata3un Gatd3a Gbp8 Gcc1 Rgs16 Gdi1 Gdpd1 Gdpgp1 Gemin4 Get1 Gfi1 Gfm1 Gfod1 Gga3 Ggct Ggt7 Gigyf1 Gimap3 Gimap7
Gins4 Gja4 Glipr1l1 Glipr2 Gltp Glul Glyr1 Gm10069 Gm10584 Gm10825 Gm11627 Gm12070 Gm12250 Gm12359 Gm13031 Gm13271 Gm13283 Gm13286 Gm13490 Gm13752 Gm14023 Gm14379 Gm14718 Gm15408 Gm15706
Gm15787 Gm17801 Gm18409 Gm19710 Gm1976 Gm2011 Gm20324 Gm20753 Gm20754 Gm21057 Gm2109 Gm3336 Gm4532 Gm4890 Gm5122 Gm5166 Gm6644 Gm7854 Gmnn Gna15 Gnaq Gng2 Gnptg Gns Golgb1
Gorasp2 Gosr1 Gpbar1 Gpr108 Gpr156 Gpr160 Gpr180 Gpr3 Gpr55 Gprasp1 Gpsm2 Gramd1b Grb14 Grcc10 Grina Grk5 Grpr Gsg1 Gstm1 Gtf2h2 Gtpbp4 Gypc Gys1 H13 H1f9
H2-DMa H2-DMb1 H2-DMb2 H2-Eb2 H2-T24 Haao Habp4 Hace1 Hagh Hapln1 Haspin Haus2 Haus8 Hax1 Hbegf Hbq1a Hbq1b Hcn3 Hcst Hdac10 Heatr6 Heatr9 Hebp2 Herc1 Hhex
Hif1a Hipk1 Hipk3 Hlx Hmces Hmgb3 Hnrnpll Hnrnpm Homer3 Hoxc10 Hoxd3os1 Hpse Hs1bp3 Hs3st1 Hsd11b2 Hsd17b8 Hsd3b7 Hsfy2 Hsp90ab1 Hspa12b Htr3b Hvcn1 Hyou1 Ica1l Icosl
Idua Ier3 Ier5l Iffo1 Ifih1 Ifit1 Ifit1bl2 Ifit2 Ifnar1 Ift38 Ift46 Igf2r Igsf11 Igsf9 Ikbkg Il10rb Il20ra Il6 Il6ra Il6st Il9r Immp2l Inca1 Inf2 Ing5
Inpp1 Inpp5e Inpp5k Insyn2b Ints11 Ints14 Ints15 Ipo9 Iqgap1 Iqgap2 Iqsec1 Irak1 Irak2 Irf1 Irf2bpl Irf8 Irf9 Irgm2 Itch Itga10 Itga3 Itga4 Itga8 Itgb3 Itm2b
Itm2c Itpa Ivd Jade2 Jak1 Jak2 Jdp2 Jpt2 Kat6a Katnbl1 Kcnf1 Kcnh1 Kcnh4 Kcnj11 Kcnk10 Kcnk13 Kcnk5 Kctd11 Kctd12 Kctd18 Kctd19 Kctd6 Kctd7 Kdelr1 Khdrbs1
Kidins220 Kif18b Kif23 Kifap3 Kiss1 Klc1 Klc2 Klf11 Klf7 Klhl11 Klhl15 Klhl17 Kptn Kras Krtcap2 Krtcap3 Ksr2 Kynu Lamc3 Lamtor3 Lats2 Lbh Lbr Lclat1 Lcmt1
Ldlrad4 Lef1 Lemd3 Lgals3bp Lgalsl Lhfpl7 Limd1 Limk2 Lix1 Lmf1 Lmo4 Lmtk3 Lnx2 Lpgat1 Lpp Lrba Sap25 Lrig2 Lrp6 Lrrc32 Lrrc36 Lrrc57 Lrrc58 Lrrc59 Lrrc8a
Lrwd1 Lsm11 Lsm14b Lta Lxn Ly6d Ly6k Ly75 Lyrm9 Lysmd2 Macf1 Magi3 Malt1 Maml3 Man2a2 Man2b2 Manba Map2k1 Map3k5 Map4 Map4k5 Mapk14 Mapk1ip1l Mapk3 Mapk6
Mapk9 Mapkapk3 Marchf3 Marcks Mast1 Mbd1 Mbnl3 Mc3r Mc5r Mcfd2 Mcl1 Mcub Mdc1 Mdm2 Mdp1 Meaf6 Med11 Med12 Med14 Med18 Med23 Med4 Megf10 Meltf Metap1
Mettl4 Mettl8 Mfap3l Mfhas1 Mfsd8 Mgat5 Mgat5b Mib2 Micos13 Mideas Mien1 Mif4gd Mink1 Minpp1 Mipep Mir1199 Mir145a Mir187 Mir5130 Mir5132 Mir5135 Mir713 Mir718 Miso1 Mlst8
Mmaa Mnd1 Mogs Morc1 Mpc1 Mphosph6 Mrpl17 Mrpl23 Mrpl3 Mrpl33 Mrpl34 Mrpl37 Mrpl38 Mrpl4 Mrpl44 Mrps16 Mrps24 Mrps26 Mrps33 Mrps28 Mrps7 Mrtfa Mrtfb Ms4a19 Ms4a7
Msantd1 Msi2 Msl3l2 Mt3 Mta2 Mtcl2 Mtdh Mterf1a Mtmr1 Mtmr10 Mtmr14 Mtnr1a Mtres1 Mus81 Mvb12b Mxd1 Myb Myd88 Myh11 Myo1c Myo1d Myo1f Myo5a Myrf N4bp2l2
Naa20 Naa60 Nabp2 Nacc2 Nae1 Nanos1 Napsa Nat8f4 Nat9 Nbeal2 Nbn Ncbp2 Ncbp2as2 Nceh1 Ncf1 Nck1 Nck2 Nckipsd Ncoa1 Ncoa2 Ncoa3 Drg1 Ndst1 Ndst2 Ndufa12
Ndufa6 Ndufaf4 Ndufaf6 Ndufb10 Ndufb7 Ndufc1 Ndufs8 Ndufv1 Neat1 Necab2 Necap1 Nek3 Nelfb Nelfcd Nelfe Neu1 Neurog3 Nfatc1 Nfatc2 Nrf1 Nfe2l2 Nfkb2 Nfkbia Nfkbie Nfs1
Ngfr Nherf1 Nherf2 Nin Ninj2 Nipal3 Nipsnap2 Nkiras2 Nle1 Nlrx1 Nme1 Nme3 Nob1 Noc4l Nol7 Nol9 Notch2 Npcd Npepl1 Npepps Cnp Nppc Nqo2 Nr2c1 Nr2c2ap Nr3c1
Tec Nradd Nras Nrbf2 Nrep Nrm Nrp2 Nrros Nrxn1 Nsfl1c Nsg2 Nsmce3 Nt5c Nt5e Nt5el Nthl1 Ntn5 Ntng2 Nuak1 Nudt17 Nup160 Nup210 Nupr2 Nxn Nxph3
Ociad1 Oga Ogfod2 Ola1 Olfml2a Olfml3 Oma1 Optn Or2h2 Or52n4 Osbpl3 Osgin2 Ostf1 Otos Otulinl Ovca2 Oxct1 P2rx1 P2rx4 P2ry2 P4ha3 Pabir1 Pacs1 Pacsin1 Padi2
Paf1 Pafah1b3 Pafah2 Pagr1a Paip1 Palm Pals2 Pamr1 Pank2 Pard6g Parl Parm1 Parp1 Pax1dt Pbx4 Pcdha9 Pcdhb10 Pcdhb11 Pcdhb12 Pcdhb13 Pcdhb14 Pcdhb15 Pcdhb16 Pcdhb17 Pcdhb18
Pcdhb21 Pcdhb22 Pcdhb5 Pcdhb7 Pcdhb8 Pcdhga1 Pcdhga11 Pcdhga3 Pcdhga6 Pcdhgb6 Pcdhgb7 Pcdhgb8 Pced1b Pcgf2 Pcgf5 Pcid2 Pcmtd2 Pcnx1 Pcp4 Pcsk7 Pcyt1a Pde1c Pdf Pdgfa Pdgfd
Pdgfrl Pdia3 Pdik1l Pdk3 Pdlim7 Pdrg1 Pds5b Pdzd9 Peak1 Pear1 Peg12 Per2 Pex2 Pex3 Pex7 Pgam5 Pgap6 Pgbd1 Pgghg Pgpep1 Phf11d Phf21a Phkg1 Phlda3 Phldb2
Phlpp2 Phrf1 Phtf1 Phyh Pidd1 Pigc Pigh Pigk Pigo Pigq Pik3c2b Pik3ip1 Pik3r5 Pik3r6 Pim2 Pink1 Pip4k2a Pip5k1b Pip5k1c Pisd Pisd-ps1 Pisd-ps3 Pithd1 Pkd1l2 Pknox2
Pld2 Pld4 Plek2 Plekhf2 Plekhh1 Plekhh3 Plekhm3 Plgrkt Plpp5 Plpp6 Plscr5 Plxna1 Plxnd1 Pmaip1 Pmepa1 Pmpca Pmpcb Pnpla3 Pofut1 Pofut4 Pola2 Polg2 Polr1d Polr1f Polr3e
Polr3gl Pomk Pop5 Pot1b Pou2f2 Pou2f3 Pou5f2 Ppard Ppargc1b Ppdpf Ppfibp2 Ppif Ppil6 Ppm1f Ppm1h Ppp1cc Ppp1r14a Ppp1r2 Ppp1r21 Ppp1r3f Ppp2cb Ppp2r5b Ppp3ca Ppp3cc Prdm1
Prelid3a Prep Prkab1 Prkag3 Prkar2b Prkca Prkcq Prmt2ip Prmt3 Proser2 Prpf18 Prpf40b Prr5 Prrc2b Prrg4 Prss41 Prss48 Psg16 Psip1 Psma6 Psmb8 Psmb9 Psmc3ip Psmc4 Psmd11
Psmd8 Pstk Pstpip2 Ptafr Ptch1 Ptch2 Pter Ptgs1 Pthlh Ptma Ptpn20 Ptpn6 Ptpn7 Ptpn9 Ptpru Ptprv Pts Pvalb Pxk Pxn Pxylp1 Qki R3hcc1 Rab10os Rab12
Rab31 Rab32 Rab33b Rab3b Rab3ip Rab5if Rab8b Rabep2 Rabgap1l Rac2 Rad52 Rae1 Rai1 Rai14 Ramacl Ramp3 Raph1 Rara Rarres1 Rars1 Rasal1 Rasal3 Rasgef1b Rasl10a Rasl11b
Rasl2-9 Raver1 Rbbp7 Rbl1 Rbm17 Rbm22 Rbm33 Rbm38 Rbm45 Rbm48 Rbms1 Rbpjl Rcan3 Rcc1 Rcsd1 Reep2 Reep3 Rel Rell1 Relt Renbp Repin1 Retreg1 Retreg2 Rex1bd
Rfc2 Rfc4 Rffl Rflnb Rgcc Rgs20 Rgs9 Rhobtb2 Rhot2 Rhou Rin3 Riok1 Ripor2 Rmc1 Rmdn3 Rnasel Rnd3 Rnf103 Rnf135 Rnf14 Rnf141 Rnf144a Rnf166 Rnf183 Rnf215
Rnf216 Rnf24 Rnf34 Romo1 Ror2 Rpgr Rpl10a Rpl27 Rpl36 Rpl38 Rplp0 Rpp14 Rpp21 Rps10 Rps15 Rps20 Rps6ka4 Rps6ka5 Rpusd2 Rraga Rrp1 Rrp36 Rsad1 Rsf1 Rtca
Rtf2 Rtn4 Rubcnl Rufy4 Rundc3a Runx2 Ruvbl2 Rwdd3 Rxfp3 S100a10 S100a6 Saal1 Sack1d Sack1g Samd9l Samtor Sapcd1 Sash3 Sav1 Sbk2 Scaf8 Scai Scap Scara5 Scarb2
Sccpdh Scd1 Scg2 Scn3a Scnn1g Sco2 Scpep1 Scrn2 Sdad1 Sdc4 Sdhd Sec24b Secisbp2 Selenom Selenoo Selplg Sema3g Sema7a Senp6 Septin10 Septin6 Serinc5 Serpinb6b Serpinb9 Serpine2
Sertad2 Setbp1 Setd7 Setdb2 Sf3a3 Sf3b4 Sfn Sft2d2 Sgcd Sgpl1 Sh2b3 Sh3bp2 Sh3bp5 Sh3gl1 Sh3rf1 Shc4 Siah2 Sik1 Simc1 Sirpa Sirt1 Skic2 Skida1 Skil Slain2
Slamf6 Slc12a2 Slc13a5 Slc16a1 Slc19a1 Slc20a1 Slc22a23 Slc25a34 Slc25a37 Slc25a38 Slc25a39 Slc25a42 Slc25a43 Slc26a5 Slc26a6 Slc29a3 Slc2a1 Slc30a5 Slc33a2 Slc35a2 Slc35a3 Slc35b1 Slc35b2 Slc35e4 Slc35f5
Slc36a1 Slc37a1 Slc37a2 Slc38a12 Slc38a6 Slc39a13 Slc39a8 Slc44a1 Slc48a1 Slc4a11 Slc4a8 Slc50a1 Rft1 Slc52a3 Slc60a2-ps2 Slc61a1 Slc66a3 Slc72a1 Slc7a1 Slc7a7 Slc9a4 Slc9a7 Slc9a8 Slfn1 Slfn10
Slfn9 Slx1b Smad3 Smad7 Smap2 Smarcb1 Smarcc2 Smarce1 Smchd1 Smim1 Smim12 Smim14 Smpd2 Smpdl3b Snai2 Snapc5 Snapin Sncb Snhg15 Snhg18 Snhg26 Snhg5 Snhg7 Snora17 Snord69
Snrnp25 Snrpe Snx11 Snx14 Snx18 Snx33 Soat1 Socs1 Socs5 Sorcs2 Sorl1 Sos1 Sowahc Sp4 Spag1 Spart Spata3 Spata33 Spata6l Spef2 Spg7 Spi1 Spin1 Spin4 Spns1
Spsb1 Sptlc1 Spty2d1 Srbd1 Srd5a3 Srgap3 Srp19 Srp9 Srpk3 Ssbp3 Ssh1 Ssh2 Ssna1 St3gal5 St6gal1 St6galnac3 St8sia6 Stag2 Stam2 Stambpl1 Stard5 Stat2 Stat3 Stau1 Stk10
Stk4 Stmp1 Stox1 STRA13 Stub1 STXBP3A Stxbp5l Suco Suds3 Sufu Surf1 Sv2a Syk Syn1 Syn3 Syne2 Syngr1 Syngr2 Synj2 Synpo2 Syp Sys1 Sytl1 T2 Tada2b
Taf10 Taf1c Tafa2 Tafa3 Tagln2 Tal2 Tamm41 Taok3 Tap1 Tap2 Tapbp Tars3 Tatdn2 Tbc1d1 Tbc1d10a Tbc1d2 Tbc1d4 Tbc1d9b Tbl1x Tbl1xr1 Tbx3os2 Tcam1 Tcea2 Tcerg1 Tcf12
Tcf3 Tchp Tctn3 Tedc2 Tekt5 Tektip1 Tent5b Tesk1 Tesk2 Tet3 Tex48 Tfap4 Tfcp2l1 Tfip11 Tgfb1 Tgfbr3 Tgif2 Tgm2 Thap2 Them6 Thoc1 Thra Thrb Thsd1 Thsd7b
Thumpd2 Tiam2 Tigd2 Timm8b Timp2 Tinf2 Tlnrd1 Tlr11 Tlr9 Tm6sf1 Tmed4 Tmem131 Tmem131l Tmem134 Tmem147 Tmem14a Tmem154 Tmem163 Tmem17 Tmem191 Tmem201 Tmem220 Tmem221 Tmem25 Tmem250
Tmem268 Tmem273 Tmem278 Tmem41a Tmem42 Tmem44 Tmem51 Tmem51os1 Tmem60 Tmem64 Tmem82 Tmod2 Tmod4 Tmtc1 Tnfaip3 Tnfrsf11a Tnfrsf18 Tnfrsf1b Tnfsf14 Tnr Tnrc6c Tob1 Tomm40l Tomm5 Tonsl
Top1mt Tor2a Tpcn2 Tph1 Tph2 Tpst2 Traf1 Traf4 Traf5 Tram1 Tram2 Trappc5 Trex1 Trim2 Trim25 Trim30a Trim30d Trim34a Trim40 Trip10 Trmt5 Trmu Trp53cor1 Trp53i11 Trp53inp1
Trpa1 Tsc2 Tsc22d3 Tsfm Tspan1 Tspan18 Tspan2os Tspan32 Tspan6 Tsr2 Tsr3 Ttc16 Ttc39c Ttc7b Ttll13 Ttll2 Ttll6 Ttpal Ttyh1 Tubb2a Tubgcp6 Twf2 Twsg1 Txlnb Txndc5
Tyw3 Uap1 Ubac1 Ubald1 Ubap1 Ube2d1 Ube2e1 Ube2e3 Ube2i Ube3d Ubl4a Ublcp1 Ubn1 Ubqln4 Ubtd2 Uchl3 Uggt1 Uhrf1 Uimc1 Ulk3 Unc45a Unc50 Uqcc2 Uqcrb Uqcrc1
Urb1 Usb1 Usp12 Usp2 Usp20 Usp27x Usp42 Usp47 Usp6nl Uspl1 Utp25 Utp3 Vamp2 Vamp8 Vars1 Vav2 Vcf2 Vcpkmt Vegfa Vezt Vmn2r29 Vps18 Vps35l Vps36 Vps37b
Vps37d Vps4a Vta1 Vwa8 Wbscr25 Wdfy2 Wdr18 Wdr38 Wdr41 Wdr43 Wdr81 Wfdc10 Wnt1 Wnt11 Wrap53 Wwtr1 Xkr8 Xrcc3 Xylb Ythdf2 Ywhag Zbtb11os1 Zbtb33 Zbtb39 Zbtb45
Zbtb48 Zbtb9 Zc3h18 Zcwpw1 Zdhhc18 Zdhhc24 Zeb1os1 Zeb2 Zfand4 Zfhx3 Zfp148 Zfp160 Zfp229 Zfp263 Zfp280b Zfp282 Zfp319 Zfp341 Zfp398 Zfp438 Zfp51 Zfp526 Zfp54 Zfp563 Zfp593
Zfp637 Zfp638 Zfp639 Zfp677 Zfp709 Zfp729a Zfp738 Zfp746 Zfp764 Zfp773 Zfp783 Zfp786 Zfp788 Zfp868 Zfp90 Zfp949 Zfp954 Zfyve21 Zkscan8 Zmat1 Zmynd12 Zng1 Znrf2
